mitochondrion inheritance
Candidozyma auris, Gene Ontology annotations

The distribution of mitochondria, including the mitochondrial genome, into daughter cells after mitosis or meiosis, mediated by interactions between mitochondria and the cytoskeleton.

Identifier: GO:0000001
Synonyms: mitochondrial inheritance
Parent terms: is a organelle inheritance; is a mitochondrion distribution
Aspect: biological process
Evidence codes: IEA electronic annotation

Genes annotated directly (1):
- B9J08_000536: acts upstream of or within, IEA
